Organism: Caenorhabditis elegans
Source: Alliance of Genome Resources curated wild-type expression

Genes expressed here (1):
- lin-29 (C2H2-type domain-containing protein;Zinc finger transcription factor lin-29): (Nematoda Life Stage, immunohistochemistry) PMID:9986728

Structure: B.alapa
post-embryonic cell of pedigree B.alapa
Identifier: WBbt:0007048
Parent terms: is a post-embryonic cell
